# lymphocyte chemotaxis

Organism: Mus musculus
Source: Gene Ontology annotations
Aspect: biological process
Evidence codes: IDA direct assay; IEA electronic annotation; ISO sequence orthology; ISS sequence or structural similarity

The directed movement of a lymphocyte in response to an external stimulus.

Genes annotated directly (11):
- Adam8 (a disintegrin and metallopeptidase domain 8): involved in, IDA PMID:20856819
- Ccl2 (C-C motif chemokine ligand 2): involved in, ISO; IEA
- Ccl3 (C-C motif chemokine ligand 3): involved in, ISS
- Ccl5 (C-C motif chemokine ligand 5): involved in, ISO
- Cklf (chemokine-like factor): involved in, IEA; ISO
- Cx3cl1 (C-X3-C motif chemokine ligand 1): acts upstream of or within, IDA PMID:9177350
- Cxcl16 (C-X-C motif chemokine ligand 16): involved in, IEA
- Cxcl17 (C-X-C motif chemokine ligand 17): involved in, ISS; IEA; ISO
- Gpr15lg (G protein coupled receptor 15 ligand): involved in, IDA PMID:28900043; IEA; ISO
- Gpr25 (G protein-coupled receptor 25): involved in, ISS; IEA; ISO
- Msmp (microseminoprotein, prostate associated): involved in, ISS; IEA; ISO

Further genes annotated to more specific terms (15):
- Ccl26 (C-C motif chemokine ligand 26)
- Ccr2 (C-C motif chemokine receptor 2)
- Ccr7 (C-C motif chemokine receptor 7)
- Ch25h (cholesterol 25-hydroxylase)
- Cxcl10 (C-X-C motif chemokine ligand 10)
- Cxcl12 (C-X-C motif chemokine ligand 12)
- Cxcl13 (C-X-C motif chemokine ligand 13)
- Cxcr3 (C-X-C motif chemokine receptor 3)
- Cyp7b1 (cytochrome P450, family 7, subfamily b, polypeptide 1)
- Gas6 (growth arrest specific 6)
- Gpr183 (G protein-coupled receptor 183)
- Hsd3b7 (hydroxy-delta-5-steroid dehydrogenase, 3 beta- and steroid delta-isomerase 7)
- Plec (plectin)
- Slc12a2 (solute carrier family 12, member 2)
- Xcl1 (chemokine (C motif) ligand 1)

Identifier: GO:0048247
Parent terms: is a leukocyte chemotaxis; is a lymphocyte migration
Child terms with annotated genes: lymphocyte chemotaxis across high endothelial venule (2); T cell chemotaxis (10); natural killer cell chemotaxis (1); B cell chemotaxis (5)
